CNIH3 (Homo sapiens): relations recorded in curated interaction databases

CNIH3 interacts with AQP6 (IntAct/BioGRID) [PMID 32296183]; BIK (IntAct/BioGRID) [PMID 32296183]; CD79A (IntAct/BioGRID) [PMID 32296183]; CEACAM3 (IntAct/BioGRID) [PMID 32296183]; CLDN20 (IntAct/BioGRID) [PMID 32296183]; ERGIC3 (IntAct/BioGRID) [PMID 32296183]; FAM210B (IntAct/BioGRID) [PMID 32296183]; FNDC9 (IntAct/BioGRID) [PMID 32296183]; GPX8 (IntAct/BioGRID) [PMID 32296183]; KCNN4 (IntAct/BioGRID) [PMID 32296183]; LEUTX (IntAct/BioGRID) [PMID 32296183]; LMNA (BioGRID) [PMID 24623722]; LRRC25 (IntAct/BioGRID) [PMID 32296183]; NEMP1 (IntAct/BioGRID) [PMID 32296183]; ODF4 (IntAct/BioGRID) [PMID 32296183]; OPTN (IntAct) [PMID 32814053]; PLD3 (IntAct/BioGRID) [PMID 32296183]; SLC16A2 (BioGRID) [PMID 32296183]; SMIM3 (IntAct/BioGRID) [PMID 32296183]; SORT1 (IntAct/BioGRID) [PMID 32296183]; STOM (IntAct/BioGRID) [PMID 32296183]; SUSD3 (IntAct/BioGRID) [PMID 32296183]; TMEM14B (IntAct/BioGRID) [PMID 32296183]; TMEM237 (IntAct/BioGRID) [PMID 32296183]; TMEM31 (BioGRID) [PMID 32296183].
CNIH3 interacts with TMEM52B (IntAct/BioGRID) [PMID 32296183]; TMEM80 (IntAct/BioGRID) [PMID 32296183]; TMPRSS2 (IntAct/BioGRID) [PMID 32296183]; VSIR (IntAct/BioGRID) [PMID 32296183].